TUBA1B (Homo sapiens): relations recorded in curated interaction databases

TUBA1B interacts with A2M (BioGRID) [PMID 21163940]; AAR2 (BioGRID) [PMID 28515276]; ABI1 (IntAct/BioGRID) [PMID 31980649]; ACE2 (BioGRID) [PMID 36057605, 36584595]; ACP6 (HPRD) [PMID 16169070]; ACTB (HPRD) [PMID 11532003]; ADARB1 (BioGRID) [PMID 32433965]; AFTPH (BioGRID) [PMID 35271311]; AGBL4 (BioGRID) [PMID 33961781]; AGRN (BioGRID) [PMID 29872149]; AGTRAP (IntAct/BioGRID) [PMID 25416956]; AHCY (IntAct) [PMID 28877994]; AHCYL1 (BioGRID) [PMID 35831314]; ANG (IntAct) [PMID 28777577]; ANKRD55 (BioGRID) [PMID 31620119]; AP2M1 (BioGRID) [PMID 24189400]; APEX1 (BioGRID) [PMID 28986522]; APP (IntAct) [PMID 30664241, 32814053]; ARHGAP24 (BioGRID) [PMID 36168627]; ARIH2 (BioGRID) [PMID 31253590]; ARMC6 (IntAct/BioGRID) [PMID 26496610]; ASB17 (BioGRID) [PMID 24337577]; ASPM (BioGRID) [PMID 26496610]; ASXL1 (BioGRID) [PMID 36180891]; ASXL2 (BioGRID) [PMID 36180891].
TUBA1B interacts with ASXL3 (BioGRID) [PMID 36180891]; ATF1 (BioGRID) [PMID 25192599]; ATG16L1 (BioGRID) [PMID 30196744]; ATXN7L3 (IntAct/BioGRID) [PMID 24981860]; BACE2 (BioGRID) [PMID 33961781]; BAG2 (IntAct) [PMID 18457437]; BAP1 (BioGRID) [PMID 35446349]; BIRC3 (BioGRID) [PMID 30948266]; BMI1 (IntAct/BioGRID) [PMID 34316702]; BRD3 (BioGRID) [PMID 30554943]; BRD9 (BioGRID) [PMID 30554943]; BRK1 (IntAct) [PMID 32814053]; BSG (BioGRID) [PMID 28117675]; BTRC (BioGRID) [PMID 36199071]; CAPN2 (BioGRID) [PMID 35831314]; CAPSL (BioGRID) [PMID 33961781]; CCDC9 (BioGRID) [PMID 35831314]; CCND2 (BioGRID) [PMID 27371349]; CCP110 (BioGRID) [PMID 35271311]; CCT2 (IntAct/BioGRID/HPRD) [PMID 11532003, 23190606, 28514442, 33961781, 35271311]; CCT3 (IntAct/BioGRID/HPRD) [PMID 11532003, 28514442, 33961781, 35271311]; CCT4 (IntAct/BioGRID/HPRD) [PMID 11532003, 28514442, 33961781, 35271311]; CCT5 (BioGRID/HPRD) [PMID 11532003, 33961781, 35271311]; CCT6A (IntAct/BioGRID/HPRD) [PMID 11532003, 22939629, 28514442, 33961781, 35271311]; CCT6B (IntAct/BioGRID) [PMID 28514442, 33961781].
TUBA1B interacts with CCT7 (IntAct/BioGRID/HPRD) [PMID 11532003, 28514442, 33961781, 35271311]; CCT8 (IntAct/BioGRID) [PMID 32814053, 35271311]; CCT8L2 (BioGRID) [PMID 33961781]; CD247 (BioGRID) [PMID 15084271]; CD274 (BioGRID) [PMID 36376293]; CD81 (BioGRID) [PMID 23463506]; CDC37 (BioGRID) [PMID 24189400]; CDC42 (BioGRID) [PMID 31871319]; CDC5L (BioGRID) [PMID 20467437]; CDCA5 (BioGRID) [PMID 31010829]; CDK9 (BioGRID) [PMID 26209609]; CENPJ (BioGRID) [PMID 30530478, 35271311]; CENPV (BioGRID) [PMID 31260673]; CEP250 (BioGRID) [PMID 23443559]; CEP76 (BioGRID) [PMID 23443559]; CEP97 (BioGRID) [PMID 35271311]; CFTR (IntAct) [PMID 36012204]; CHD3 (BioGRID) [PMID 28977666]; CHD4 (BioGRID) [PMID 28977666]; CHORDC1 (IntAct/BioGRID) [PMID 25036637]; CKAP5 (BioGRID) [PMID 35271311]; CLASP1 (BioGRID) [PMID 35271311]; CLEC4C (BioGRID) [PMID 33961781]; COPS2 (BioGRID) [PMID 35831314]; COPS3 (BioGRID) [PMID 35831314].
TUBA1B interacts with COPS5 (BioGRID) [PMID 35831314]; CSK (IntAct/BioGRID) [PMID 31980649]; CST8 (BioGRID) [PMID 33961781]; CSTA (BioGRID) [PMID 24981860]; CSTL1 (BioGRID) [PMID 33961781]; CTBP1 (IntAct) [PMID 31041561]; CTTN (IntAct) [PMID 28877994]; CUL4A (BioGRID) [PMID 12481031]; CUL4B (BioGRID) [PMID 28225217]; CUL7 (BioGRID) [PMID 24711643]; DCD (BioGRID) [PMID 24981860]; DDRGK1 (BioGRID) [PMID 32807901]; DEK (BioGRID) [PMID 35831314]; DHFR2 (BioGRID) [PMID 33961781]; DLGAP5 (IntAct/BioGRID) [PMID 28514442, 33961781, 35271311]; DNAJA1 (BioGRID) [PMID 35271311, 35831314]; DNAJA2 (BioGRID) [PMID 35271311, 35831314]; DNAJB6 (BioGRID) [PMID 35271311]; DPF2 (BioGRID) [PMID 28533407]; EED (BioGRID) [PMID 24457600]; EEF1G (BioGRID) [PMID 35831314]; EFTUD2 (BioGRID) [PMID 28515276]; EGLN3 (BioGRID) [PMID 26972000]; EHMT2 (IntAct/BioGRID) [PMID 24981860]; EIF3F (BioGRID) [PMID 31527668].
TUBA1B interacts with EIF3H (BioGRID) [PMID 32269044]; ELK1 (IntAct/BioGRID) [PMID 31980649]; EML1 (BioGRID) [PMID 24706829]; EML4 (BioGRID) [PMID 31409757, 35271311, 35831314]; EPHA2 (BioGRID) [PMID 36736316]; EPHB2 (BioGRID) [PMID 36736316]; EPHB4 (BioGRID) [PMID 36736316]; EPN2 (HPRD) [PMID 12750376]; ERBB3 (BioGRID) [PMID 24189400]; ERLIN2 (BioGRID) [PMID 27462423]; ERRFI1 (BioGRID) [PMID 24189400]; ESR1 (IntAct/BioGRID/HPRD) [PMID 15556606, 25604459, 31527615]; ESRP2 (BioGRID) [PMID 33961781]; ESRRB (BioGRID) [PMID 24189400]; EZH2 (BioGRID) [PMID 24457600, 36517590]; FAF2 (IntAct/BioGRID) [PMID 22119785, 33961781]; FAM135A (BioGRID) [PMID 35271311]; FANCM (IntAct/BioGRID) [PMID 24981860]; FBXO6 (BioGRID) [PMID 22268729]; FGD5 (BioGRID) [PMID 33762435]; FGF11 (BioGRID) [PMID 33961781]; FGFR1 (BioGRID) [PMID 18022941]; FKBPL (IntAct/BioGRID) [PMID 25036637]; FLCN (BioGRID) [PMID 28656962]; FLII (BioGRID) [PMID 35831314].
TUBA1B interacts with FN1 (BioGRID) [PMID 19738201]; FNBP1 (BioGRID) [PMID 35831314]; FOLR1 (BioGRID) [PMID 34185411]; FUS (BioGRID) [PMID 25192599]; FYN (HPRD) [PMID 11826099]; GABRA1 (BioGRID) [PMID 36030824]; GAN (BioGRID) [PMID 26460568]; GATA4 (BioGRID) [PMID 35182466]; GBA1 (BioGRID) [PMID 34644545]; GCC2 (BioGRID) [PMID 35271311]; GLDC (BioGRID) [PMID 34244482]; GLI1 (BioGRID) [PMID 31462707]; GNB1 (HPRD) [PMID 8308009, 12486123]; GNB2 (HPRD) [PMID 8308009, 12486123]; GNB3 (HPRD) [PMID 8636150, 12486123]; GNB4 (HPRD) [PMID 8636150, 12486123]; GNB5 (HPRD) [PMID 8636150]; GNG10 (HPRD) [PMID 12486123]; GNG11 (HPRD) [PMID 12486123]; GNG12 (HPRD) [PMID 12486123]; GNG13 (HPRD) [PMID 12486123]; GNG2 (HPRD) [PMID 12486123]; GNG3 (HPRD) [PMID 12486123]; GNG4 (HPRD) [PMID 12486123]; GNG5 (HPRD) [PMID 12486123].
TUBA1B interacts with GNG8 (HPRD) [PMID 12486123]; GNGT1 (HPRD) [PMID 12486123]; GNGT2 (HPRD) [PMID 12486123]; GNS (BioGRID) [PMID 35831314]; GOLGA3 (BioGRID) [PMID 35831314]; GPS1 (BioGRID) [PMID 35831314]; GRB2 (IntAct) [PMID 12577067]; GRIA4 (BioGRID) [PMID 20131911]; GRM7 (HPRD) [PMID 11953448]; GSK3B (BioGRID) [PMID 30711629]; GZMM (BioGRID) [PMID 18523284]; H3-3A (BioGRID) [PMID 36089195]; H3-3B (BioGRID) [PMID 36089195]; H3C1 (BioGRID) [PMID 36089195]; H3C10 (BioGRID) [PMID 36089195]; H3C11 (BioGRID) [PMID 36089195]; H3C12 (BioGRID) [PMID 36089195]; H3C2 (BioGRID) [PMID 36089195]; H3C3 (BioGRID) [PMID 36089195]; H3C4 (BioGRID) [PMID 36089195]; H3C6 (BioGRID) [PMID 36089195]; H3C7 (BioGRID) [PMID 36089195]; H3C8 (BioGRID) [PMID 36089195]; HAT1 (IntAct/BioGRID) [PMID 24981860]; HAUS1 (HPRD) [PMID 15082789].
TUBA1B interacts with HDAC1 (BioGRID) [PMID 35831314]; HDAC6 (BioGRID/HPRD) [PMID 12606581, 23703321, 23798680, 26382850, 26643866, 35676659]; HELQ (IntAct/BioGRID) [PMID 24981860]; HEXIM1 (BioGRID) [PMID 29845934]; HEY1 (BioGRID) [PMID 27129302]; HNRNPA1 (BioGRID) [PMID 35831314]; HNRNPC (BioGRID) [PMID 35831314]; HSF1 (BioGRID) [PMID 36339263]; HSPA4 (BioGRID) [PMID 35831314]; HSPA8 (BioGRID) [PMID 25864199]; HSPB1 (BioGRID) [PMID 30669930]; HTRA4 (IntAct/BioGRID) [PMID 31470122]; HYAL1 (IntAct/BioGRID) [PMID 28514442]; ID2 (BioGRID) [PMID 26735018]; IFI16 (BioGRID) [PMID 31665637]; IGF2BP3 (BioGRID) [PMID 35031058]; IGSF8 (BioGRID) [PMID 23463506]; INO80 (BioGRID) [PMID 20237820]; INPPL1 (BioGRID) [PMID 19380743]; IPO11 (BioGRID) [PMID 35831314]; IQCB1 (IntAct/BioGRID) [PMID 21565611]; IQGAP1 (BioGRID) [PMID 35831314]; ISG15 (BioGRID) [PMID 34599178]; ITFG1 (BioGRID) [PMID 25437307]; ITGAD (BioGRID) [PMID 33961781].
TUBA1B interacts with JUN (IntAct) [PMID 25609649]; KAT6A (BioGRID) [PMID 36180891]; KATNA1 (IntAct) [PMID 26929214]; KATNAL1 (IntAct) [PMID 26929214]; KATNAL2 (IntAct) [PMID 26929214]; KATNB1 (IntAct) [PMID 26929214]; KCND3 (BioGRID) [PMID 17725712]; KCNH5 (BioGRID) [PMID 18458804]; KCNK3 (IntAct) [PMID 36012204]; KCTD9 (BioGRID) [PMID 36055981]; KDM4A (IntAct/BioGRID) [PMID 24981860]; KDM5A (IntAct/BioGRID) [PMID 24981860]; KDM5C (IntAct/BioGRID) [PMID 24981860]; KDM6A (IntAct/BioGRID) [PMID 24981860]; KIF14 (BioGRID) [PMID 35271311]; KIF2A (BioGRID) [PMID 35271311]; KLRC1 (BioGRID) [PMID 33961781]; KPNA3 (BioGRID) [PMID 35831314]; LAMP2 (BioGRID) [PMID 22939629]; LARP7 (BioGRID) [PMID 26725010, 29845934]; LGALS2 (BioGRID) [PMID 15129282]; LGALS7 (BioGRID) [PMID 33961781]; LGALS7B (BioGRID) [PMID 33961781]; LGR4 (BioGRID) [PMID 24639526]; LIN28A (IntAct/BioGRID) [PMID 24981860, 34816099].
TUBA1B interacts with LINC00624 (BioGRID) [PMID 36252997]; LOXL4 (BioGRID) [PMID 33961781]; LRRC31 (BioGRID) [PMID 33005030]; LRRFIP1 (BioGRID) [PMID 35831314]; LRRK2 (IntAct) [PMID 24275654]; LTA (BioGRID) [PMID 15129282]; LTV1 (BioGRID) [PMID 22939629]; MACROH2A1 (BioGRID) [PMID 35831314]; MAGOH (IntAct) [PMID 23084401]; MAP1B (BioGRID) [PMID 35831314]; MAP1LC3A (BioGRID) [PMID 22963397]; MAP1LC3B (BioGRID) [PMID 31006538]; MAP2K2 (IntAct/BioGRID) [PMID 31980649]; MAP2K3 (IntAct/BioGRID) [PMID 31980649]; MAP2K5 (IntAct/BioGRID) [PMID 31980649]; MAP4 (BioGRID) [PMID 35271311]; MAPK7 (IntAct/BioGRID) [PMID 31980649]; MAPT (IntAct/BioGRID) [PMID 16687396, 24905733, 35063084, 36634849]; MAU2 (BioGRID) [PMID 31010829]; MAX (BIND) [PMID 12808131]; MEPCE (BioGRID) [PMID 29845934]; MICAL3 (IntAct) [PMID 27528609]; MICALL2 (BioGRID) [PMID 36307841]; MICU1 (IntAct/BioGRID) [PMID 28514442, 33961781]; MID1 (BioGRID) [PMID 26748699].
TUBA1B interacts with MID2 (BioGRID) [PMID 26748699]; MINK1 (HPRD) [PMID 15032605]; MORF4L1 (IntAct/BioGRID) [PMID 24981860]; MPP3 (HPRD) [PMID 16169070]; MSL3 (IntAct/BioGRID) [PMID 24981860]; MTCL1 (BioGRID) [PMID 23902687]; MTMR2 (IntAct/BioGRID) [PMID 27880917]; MTOR (BioGRID) [PMID 34171383]; MYC (BIND/BioGRID/HPRD) [PMID 7651436, 12808131, 36424410]; MYCN (BioGRID) [PMID 35013218]; MYH9 (BioGRID) [PMID 35831314]; MYO19 (IntAct/BioGRID) [PMID 26496610]; NAPA (IntAct) [PMID 28877994]; NAPG (IntAct) [PMID 28877994]; NCAPG (IntAct/BioGRID) [PMID 24981860, 35831314]; NCBP1 (IntAct) [PMID 32960270]; NDN (BioGRID) [PMID 32529326]; NDUFAF8 (BioGRID) [PMID 28162770]; NEK4 (IntAct/BioGRID) [PMID 25798074]; NELFCD (IntAct/BioGRID) [PMID 24981860]; NFKB1 (IntAct) [PMID 25609649]; NFKBIA (HPRD) [PMID 9372968]; NFX1 (BioGRID) [PMID 31059266]; NME2 (HPRD) [PMID 12486123]; NMRAL1 (BioGRID) [PMID 31796584].
TUBA1B interacts with NR4A1 (BioGRID) [PMID 33087562]; NUDCD2 (BioGRID) [PMID 32665550]; OBSL1 (BioGRID) [PMID 24711643]; OFD1 (IntAct/BioGRID) [PMID 26638075]; OGT (BioGRID) [PMID 32994395]; OPALIN (BioGRID) [PMID 33961781]; OPTN (BioGRID) [PMID 33545068]; ORAI1 (BioGRID) [PMID 33961781]; PAGE4 (BioGRID) [PMID 32698014]; PAK1 (IntAct/BioGRID) [PMID 31980649]; PAN2 (BioGRID) [PMID 23398456]; PCDH7 (BioGRID) [PMID 36762613]; PCNA (BioGRID) [PMID 35831314]; PDCD5 (BioGRID) [PMID 35271311]; PDIA4 (BioGRID) [PMID 35831314]; PDS5A (BioGRID) [PMID 31010829]; PDS5B (BioGRID) [PMID 31010829]; PEX14 (IntAct) [PMID 21525035]; PFDN1 (BioGRID) [PMID 35271311]; PFDN2 (BioGRID) [PMID 35271311]; PFDN4 (BioGRID) [PMID 35271311]; PFDN5 (BioGRID/HPRD) [PMID 11535601, 35271311]; PFDN6 (BioGRID) [PMID 35271311]; PFKP (BioGRID) [PMID 35831314]; PGR (IntAct) [PMID 33846359].
TUBA1B interacts with PHB1 (BioGRID) [PMID 27025967]; PHGDH (IntAct/BioGRID) [PMID 28877994, 36147463]; PIGR (BioGRID) [PMID 34638806]; PIH1D1 (BioGRID) [PMID 28515276]; PIK3R1 (BioGRID) [PMID 7592789]; PINK1 (BioGRID) [PMID 31300519]; PIWIL1 (BioGRID) [PMID 26317901]; PLEKHA7 (IntAct) [PMID 28877994]; PLK4 (IntAct/BioGRID) [PMID 24981860]; POC5 (IntAct) [PMID 30845169]; PODXL (BioGRID) [PMID 30407695]; POLH (BioGRID) [PMID 16824193]; POU2F1 (BioGRID) [PMID 27465491]; PPIA (BioGRID) [PMID 25678563]; PPIC (BioGRID) [PMID 33961781]; PPID (IntAct) [PMID 21146485]; PPP1R12A (BioGRID) [PMID 35831314]; PPP2R2B (IntAct) [PMID 19156129]; PPP3CA (IntAct/BioGRID) [PMID 27880917]; PPP6R3 (BioGRID) [PMID 35831314]; PRDM13 (IntAct/BioGRID) [PMID 24981860]; PRKCE (IntAct/BioGRID) [PMID 31980649]; PRKN (BioGRID) [PMID 32929329, 35256949]; PRMT1 (BioGRID) [PMID 34728620, 35831314]; PRMT3 (IntAct/BioGRID) [PMID 24981860].
TUBA1B interacts with PRMT8 (BioGRID) [PMID 18320585]; PRPF40A (BioGRID) [PMID 35831314]; PRPF8 (BioGRID) [PMID 28515276]; PRR5 (IntAct) [PMID 17461779]; PRSS3 (BioGRID) [PMID 24981860]; PRSS8 (BioGRID) [PMID 33961781]; PSEN1 (BioGRID) [PMID 21163940]; PSMA3 (BioGRID) [PMID 22079093]; PSMC4 (BioGRID) [PMID 22939629]; PSMD1 (BioGRID) [PMID 22939629]; PSMD14 (BioGRID) [PMID 30745168]; PTEN (BioGRID) [PMID 26561776]; PTH2R (BioGRID) [PMID 33961781]; PTK6 (IntAct/BioGRID) [PMID 31980649]; PTP4A1 (HPRD) [PMID 12235145]; PTPRF (BioGRID) [PMID 25458010]; PXN (HPRD) [PMID 10840040]; RABL6 (BioGRID) [PMID 35831314]; RAC1 (BioGRID) [PMID 31871319]; RAD1 (IntAct/BioGRID) [PMID 24981860]; RAD18 (IntAct/BioGRID) [PMID 24981860]; RAD51 (IntAct/BioGRID) [PMID 24981860]; RAD52 (IntAct) [PMID 19338310]; RANBP9 (BioGRID) [PMID 25659156]; RBBP7 (BioGRID) [PMID 35831314].
TUBA1B interacts with RBM39 (BioGRID) [PMID 28302793]; RBM45 (IntAct/BioGRID) [PMID 26979993]; RBX1 (BioGRID) [PMID 12481031, 30349055]; RC3H1 (BioGRID) [PMID 30209976]; RC3H2 (BioGRID) [PMID 30209976]; RCHY1 (BioGRID) [PMID 34091597]; RCN1 (BioGRID) [PMID 22939629]; RCOR1 (BioGRID) [PMID 35831314]; RECQL4 (BioGRID) [PMID 29229926]; RHOA (BioGRID) [PMID 31871319]; RHOB (BioGRID) [PMID 31871319]; RHOBTB1 (BioGRID) [PMID 31871319]; RHOD (BioGRID) [PMID 31871319]; RHOG (BioGRID) [PMID 31871319]; RHOH (BioGRID) [PMID 31871319]; RHOU (BioGRID) [PMID 31871319]; RICTOR (BioGRID) [PMID 17461779]; RIN3 (IntAct/BioGRID) [PMID 32552912]; RIPK4 (IntAct/BioGRID) [PMID 26972000, 29435596]; RND1 (BioGRID) [PMID 31871319]; RNF113A (BioGRID) [PMID 35819319]; RNF2 (BioGRID) [PMID 24457600]; RNF43 (BioGRID) [PMID 35676246]; RNF8 (BioGRID) [PMID 35831895]; RO60 (BioGRID) [PMID 35831314].
TUBA1B interacts with RPL18 (BioGRID) [PMID 22939629]; RPL5 (BioGRID) [PMID 22939629]; RPLP0P6 (BioGRID) [PMID 22939629]; RPN1 (IntAct) [PMID 28877994]; RPRD1B (IntAct) [PMID 28877994]; RPS19 (BioGRID) [PMID 35831314]; RPS25 (BioGRID) [PMID 35831314]; RPS27A (BioGRID) [PMID 35831314]; RPS3A (BioGRID) [PMID 35831314]; RPS6KB2 (BioGRID) [PMID 25324306]; RPSA (IntAct) [PMID 28877994]; RPTOR (BioGRID) [PMID 25940091]; RRBP1 (IntAct) [PMID 28877994]; RRP1B (IntAct) [PMID 20926688]; RSPH1 (IntAct) [PMID 35914814]; RSPRY1 (IntAct) [PMID 28877994]; RUNX1 (IntAct/BioGRID) [PMID 28533407, 35914814]; RUVBL1 (BioGRID) [PMID 35831314]; RUVBL2 (BioGRID) [PMID 35831314]; SAFB (IntAct) [PMID 28877994]; SDC4 (IntAct) [PMID 28877994]; SEC13 (IntAct) [PMID 28877994]; SEC23A (IntAct) [PMID 28877994]; SEC23B (IntAct) [PMID 28877994]; SEC24C (IntAct) [PMID 28877994].
TUBA1B interacts with SEH1L (IntAct) [PMID 28877994]; SEMA7A (IntAct) [PMID 28877994]; SEMG1 (BioGRID) [PMID 24981860]; SENP2 (BioGRID) [PMID 29969578]; SEPHS1 (IntAct) [PMID 28877994]; SEPTIN2 (IntAct) [PMID 28877994]; SEPTIN7 (IntAct) [PMID 28877994]; SERPINH1 (IntAct) [PMID 28877994]; SET (IntAct) [PMID 28877994]; SETD1A (IntAct) [PMID 28877994]; SF1 (IntAct) [PMID 28877994]; SF3B1 (BioGRID) [PMID 22939629]; SFMBT1 (IntAct/BioGRID) [PMID 24981860]; SFPQ (IntAct) [PMID 28877994]; SGF29 (IntAct) [PMID 28877994]; SGTA (IntAct) [PMID 28877994]; SH3GL1 (IntAct) [PMID 28877994]; SH3KBP1 (IntAct) [PMID 28877994]; SHC1 (BioGRID) [PMID 19380743]; SHKBP1 (IntAct) [PMID 28877994]; SIAH1 (HPRD) [PMID 11146551]; SIPA1L3 (IntAct) [PMID 28877994]; SKI (BIND/BioGRID) [PMID 15806149, 25670202]; SLAIN1 (BioGRID) [PMID 35271311]; SLAIN2 (BioGRID) [PMID 35271311].
TUBA1B interacts with SLBP (IntAct) [PMID 28877994]; SLC16A11 (IntAct) [PMID 28666119]; SLC6A3 (BioGRID) [PMID 16216085]; SLX1A (BioGRID) [PMID 21988832]; SLX1B (BioGRID) [PMID 21988832]; SMAD2 (IntAct/BioGRID) [PMID 20195357]; SMARCC1 (BioGRID) [PMID 35831314]; SMC1A (BioGRID) [PMID 31010829]; SMC2 (BioGRID) [PMID 35831314]; SMC3 (BioGRID) [PMID 31010829]; SMN1 (IntAct) [PMID 28877994]; SMN2 (IntAct) [PMID 28877994]; SMTN (IntAct) [PMID 28877994]; SMYD1 (IntAct/BioGRID) [PMID 24981860]; SMYD3 (IntAct/BioGRID) [PMID 24981860]; SMYD4 (IntAct/BioGRID) [PMID 24981860]; SNAI1 (BioGRID) [PMID 29331416]; SNAP91 (HPRD) [PMID 12750376]; SNCA (IntAct/BioGRID) [PMID 11698390, 16216085, 17893145, 32814053, 36634849]; SNRNP200 (BioGRID) [PMID 22939629, 35831314]; SNRNP40 (BioGRID) [PMID 35831314]; SNRNP70 (IntAct/BioGRID) [PMID 28877994, 29802200, 35831314]; SNW1 (IntAct/BioGRID) [PMID 20467437, 28877994]; SNX9 (IntAct) [PMID 28877994]; SORBS1 (IntAct) [PMID 28877994].
TUBA1B interacts with SORBS2 (IntAct) [PMID 28877994]; SOX2 (BioGRID) [PMID 34732716]; SP1 (BioGRID) [PMID 22266860]; SPDL1 (BioGRID) [PMID 30258100]; SPINT1 (IntAct) [PMID 28877994]; SPINT3 (HPRD) [PMID 11532003]; SPOP (BioGRID) [PMID 32905556]; SPTAN1 (IntAct) [PMID 28877994]; SPTBN1 (IntAct) [PMID 28877994]; SQSTM1 (IntAct/BioGRID) [PMID 28877994, 30581152]; SRC (IntAct/BioGRID) [PMID 28877994, 31980649]; SRPK2 (BioGRID) [PMID 26167880]; SRRM2 (IntAct) [PMID 28877994]; SRRT (IntAct) [PMID 28877994]; SRSF2 (BioGRID) [PMID 35831314]; SSBP1 (BioGRID) [PMID 22939629]; SSR1 (IntAct) [PMID 28877994]; STAG2 (IntAct/BioGRID) [PMID 24981860, 31010829]; STARD13 (BIND/IntAct) [PMID 14697242]; STMN1 (BioGRID) [PMID 26317901]; STOML2 (IntAct) [PMID 28877994]; STON2 (IntAct) [PMID 28877994]; STRN3 (BioGRID) [PMID 35831314]; SUMO2 (BioGRID) [PMID 19394292, 32786267]; SUPT5H (IntAct/BioGRID) [PMID 24981860].
TUBA1B interacts with TACC1 (BioGRID) [PMID 35271311]; TACC2 (BioGRID) [PMID 35271311]; TACC3 (BioGRID) [PMID 35271311]; TARDBP (BioGRID) [PMID 20020773]; TBCB (BioGRID) [PMID 35271311]; TCP1 (IntAct/BioGRID/HPRD) [PMID 11532003, 28514442, 33961781, 35271311]; TCP11L1 (BioGRID) [PMID 35271311]; TCP11L2 (IntAct/BioGRID) [PMID 28514442, 33961781, 35271311]; TDRD5 (IntAct/BioGRID) [PMID 24981860]; TERT (BioGRID) [PMID 23741361]; TES (BioGRID) [PMID 28378594]; TET2 (BioGRID) [PMID 29735542]; TFCP2 (BioGRID) [PMID 31501420]; TKT (BioGRID) [PMID 33961781]; TMEM253 (IntAct/BioGRID) [PMID 21988832]; TNF (BioGRID) [PMID 27545878]; TNPO1 (BioGRID) [PMID 35831314]; TNPO2 (BioGRID) [PMID 35831314]; TOM1L1 (IntAct/BioGRID) [PMID 21900206]; TOMM70 (BioGRID) [PMID 35271311]; TRIM28 (BioGRID) [PMID 29955894]; TRIM31 (BioGRID) [PMID 34650049]; TRIM37 (BioGRID) [PMID 33194618]; TRIM67 (BioGRID) [PMID 36215168]; TSPYL5 (IntAct/BioGRID) [PMID 24981860].
TUBA1B interacts with TSPYL6 (BioGRID) [PMID 33961781]; TSR1 (BioGRID) [PMID 35831314]; TUBA1A (IntAct/BioGRID) [PMID 22939629, 28514442, 29568061, 33961781]; TUBA1C (IntAct/BioGRID) [PMID 22939629, 26496610, 28514442, 33961781]; TUBA4A (BioGRID) [PMID 33961781]; TUBB (BioGRID/HPRD) [PMID 11532003, 15082789, 22939629, 31409757, 35271311]; TUBB1 (BioGRID) [PMID 16216085]; TUBB2A (BioGRID) [PMID 22939629, 35271311]; TUBB2B (BioGRID) [PMID 22939629, 35271311]; TUBB3 (IntAct/BioGRID) [PMID 22939629, 24021646, 26317901, 35271311]; TUBB4A (BioGRID) [PMID 35271311]; TUBB4B (BioGRID) [PMID 22939629, 35271311, 35831314]; TUBB6 (BioGRID) [PMID 22939629, 35271311]; TUBB8 (BioGRID) [PMID 35271311]; TUBG1 (HPRD) [PMID 11082048]; TUBGCP2 (BioGRID) [PMID 23443559]; TXNDC9 (IntAct/BioGRID) [PMID 28514442, 33961781, 35271311]; U2AF1 (BioGRID) [PMID 22939629]; U2AF2 (BioGRID) [PMID 35831314]; UBA52 (BioGRID) [PMID 35831314]; UBASH3B (BioGRID) [PMID 19380743]; UBB (BioGRID) [PMID 35831314]; UBC (BioGRID) [PMID 35831314]; UBE2M (BioGRID) [PMID 28581483]; UBE2O (BioGRID) [PMID 36273042].
TUBA1B interacts with UBE2V2 (IntAct/BioGRID) [PMID 24981860]; UBE3A (BioGRID) [PMID 22645313]; UBL4A (BioGRID) [PMID 23246001]; UBQLN2 (BioGRID) [PMID 30442662]; UBXN6 (BioGRID) [PMID 33961781]; UFL1 (BioGRID) [PMID 32807901]; USP15 (BioGRID) [PMID 35831314]; USP47 (BioGRID) [PMID 35831314]; VAPB (BioGRID) [PMID 35271311]; VARS1 (BioGRID) [PMID 35831314]; VAV1 (IntAct/BioGRID) [PMID 31980649]; VBP1 (BioGRID) [PMID 35271311]; VCAM1 (BioGRID) [PMID 19738201]; VCP (BioGRID) [PMID 35831314, 36300783]; VCPIP1 (BioGRID) [PMID 33961781]; VDAC1 (BioGRID) [PMID 12087096]; VIRMA (BioGRID) [PMID 29507755]; VPS33B (BioGRID) [PMID 29778605]; WAPL (BioGRID) [PMID 31010829]; WDR76 (BioGRID) [PMID 31353912]; WEE2-AS1 (BioGRID) [PMID 36123327]; WNT4 (BioGRID) [PMID 33961781]; WRNIP1 (BioGRID) [PMID 35831314]; XPO1 (BioGRID) [PMID 26673895]; YAP1 (BioGRID) [PMID 31501420].
TUBA1B interacts with YWHAZ (IntAct) [PMID 15161933]; ZAP70 (BioGRID) [PMID 15084271]; ZBTB1 (BioGRID) [PMID 24657165]; ZC2HC1A (BioGRID) [PMID 35271311]; ZFP36L2 (BioGRID) [PMID 29449217]; ZFYVE21 (BioGRID) [PMID 20890123]; ZMYM2 (BioGRID) [PMID 18806873]; ZNF598 (BioGRID) [PMID 28685749]; ZRANB1 (BioGRID) [PMID 35944360].
TUBA1B is in a complex with CDK11B (CORUM) [PMID 11960984]; DHX15 (CORUM) [PMID 11960984]; GAS8 (CORUM) [PMID 11960984]; MND1 (CORUM) [PMID 11960984]; PIN4 (CORUM) [PMID 11960984]; RBM28 (CORUM) [PMID 11960984]; RPL10 (CORUM) [PMID 11960984]; RPL10A (CORUM) [PMID 11960984]; RPS9 (CORUM) [PMID 11960984]; RSL1D1 (CORUM) [PMID 11960984]; TPX2 (CORUM) [PMID 11960984].